Regulator (lncRNA or gene): EZR-AS1 (EZR antisense RNA 1)
Species: Homo sapiens
Database: LncTarD

Positively regulated targets (9):
- alpha-SMA: Colorectal cancer, cell proliferation(+);cell invasion(+);cell migration(+);epithelial to mesenchymal transition(+);apoptosis process(-);TGF-beta signaling pathway(+); PMID 31693738
- BCL2 (BCL2 apoptosis regulator): Skin squamous cell carcinoma, cell proliferation(+);cell migration(+);cell invasion(+);PI3K/AKT signaling pathway(+); PMID 33236153
- EZR (ezrin): Esophagus squamous cell carcinoma, transcriptional regulation;histone modification, cell motility(+);cell invasion(+); PMID 29253179
- MMP2 (matrix metallopeptidase 2): Skin squamous cell carcinoma, cell proliferation(+);cell migration(+);cell invasion(+);PI3K/AKT signaling pathway(+); PMID 33236153
- MMP9 (matrix metallopeptidase 9): Skin squamous cell carcinoma, cell proliferation(+);cell migration(+);cell invasion(+);PI3K/AKT signaling pathway(+); PMID 33236153
- PTK2 (protein tyrosine kinase 2): Skin squamous cell carcinoma, cell proliferation(+);cell migration(+);cell invasion(+);PI3K/AKT signaling pathway(+); PMID 33236153
- SMAD2 (SMAD family member 2): Colorectal cancer, cell proliferation(+);cell invasion(+);cell migration(+);epithelial to mesenchymal transition(+);apoptosis process(-);TGF-beta signaling pathway(+); PMID 31693738
- TGFB1 (transforming growth factor beta 1): Colorectal cancer, cell proliferation(+);cell invasion(+);cell migration(+);epithelial to mesenchymal transition(+);apoptosis process(-);TGF-beta signaling pathway(+); PMID 31693738
- Vimentin: Colorectal cancer, cell proliferation(+);cell invasion(+);cell migration(+);epithelial to mesenchymal transition(+);apoptosis process(-);TGF-beta signaling pathway(+); PMID 31693738

Negatively regulated targets (2):
- BAX (BCL2 associated X, apoptosis regulator): Skin squamous cell carcinoma, cell proliferation(+);cell migration(+);cell invasion(+);PI3K/AKT signaling pathway(+); PMID 33236153
- E-cadherin: Colorectal cancer, cell proliferation(+);cell invasion(+);cell migration(+);epithelial to mesenchymal transition(+);apoptosis process(-);TGF-beta signaling pathway(+); PMID 31693738

Targets, other relation (1):
- SMYD3 (SET and MYND domain containing 3): Esophagus squamous cell carcinoma, interact with protein, cell motility(+);cell invasion(+); PMID 29253179
